Organism: Drosophila melanogaster
Source: TFLink, small- and large-scale evidence

Targets (1):
- Cp18 (Chorion protein 18)

Transcription factor: Glg1 (Golgi complex-localized glycoprotein 1)
